Relations of Homo sapiens DRP2 in MSigDB transcription factor motif sets, through Pathway Commons

DRP2 has its expression controlled by CUX1; ETS1; ETS2; GABPB1; JUN; MAFG; MIF; MYOD1; NFE2; NFE2L1; NFE2L2; REPIN1; RFX1; TCF3; TFAP4; ZEB1.